Organism: Homo sapiens
Source: Harmonizome dataset DisGeNET Gene-Disease Associations
Set type: disease
Association: gene-disease associations curated from genetic association studies
Measurement: genetic association by data aggregation from genome-wide association and other genetic association studies

Genes (1762):
LEF1, MAPK7, RAP2B, MAP2K1, SOD1, IL6, BLCAP, CRISP2, COL3A1, BACE2, SMAD2, IL2RA, AGT, ETS1, ATG12, VDR, TGM2, AMBN, TYMS, PTH, FAT1, PPP2R2B, CCL3, AMPH, S100A8,
WWP1, ATM, BHLHE41, REG1A, VEGFD, HDGF, ROS1, GSDME, CDH1, FOXO3, ALPP, GSTK1, IFI16, MAP3K10, PDLIM3, IDH2, KHDRBS1, USP17L29, CXCR2, USP1, EGFR, KCNMA1, PER2, PROM1, NME2,
CDH15, SLC2A1, MARCKS, PCYT1A, AGPAT2, TUSC3, CALCA, SEMA6A, LSS, XIAP, TAL1, ULBP1, ELF2, NFIB, HACD1, RPS3, UHRF1, SUV39H2, DLK1, CLU, SPOP, RASA1, CD14, CLDN8, ATG16L1,
TNFRSF11A, RPS15A, KLF2, CDH5, ALOX5AP, WWTR1, HBP1, SLC38A1, CDK12, PAK5, SPRY2, RHOB, IL12B, SOX3, AIMP2, SLC19A1, NDRG1, RHOBTB2, BEST1, SDHA, TFRC, SLC25A22, COMMD3-BMI1, ALPI, RPL10,
MED27, TP53BP1, KIF11, TXNRD2, BLID, TNFAIP1, OVOL2, TNF, BCL2, PTHLH, PRB2, NOTCH1, NCR1, BAP1, CYBB, TIMP2, PXN, PRAP1, PRAME, PPP1R11, GCG, IRF1, PDK4, ATRNL1, KDM6A,
TRIAP1, TNFSF10, EIF2S1, CCN2, ATRX, ROBO1, ZNF699, SERPINE1, METRNL, PHEX, ITGB1, STARD13, RPE65, MSN, PRDM2, EWSR1, JAG1, NRSN2, SRSF3, CTSB, TNFRSF12A, TNFRSF10A, BUB1, TRIM27, AKT2,
CISH, CBFB, KRAS, ISG20, TNNC1, CEBPB, IDH1, QKI, TERF1, MSH6, FSTL1, PAX6, CD36, HAVCR2, NEU1, GAK, HOXC10, FGF1, NUDT1, KCNMB4, PLCG1, CBFA2T3, ANO1, KLF9, GLI1,
GDF15, IFI27, YWHAG, B2M, FERMT2, TCF7, CMA1, AKR1A1, ERBB4, SLC31A1, BRCA1, AKT1, MAGEA10, P2RX5, MED1, HAS3, CANX, BAG1, H4C4, DTX1, LIMK1, HSPA5, POLE4, HIPK3, CTPS2,
SOST, RRP12, STK35, TTN, OPN1LW, EP300, F8, CSF1R, PACC1, WRAP53, FKBP14, CCNC, ZEB2, WNT2B, TWIST1, NR1I2, SETD2, IGF1, HOXB8, CREB3, SRSF1, GOPC, NME1, BAX, POLD1,
GADD45GIP1, IL27, RHOA, SUMO1, MVP, PTPN6, AGER, PLD1, RRAS2, LUM, CD151, BGLAP, TSPAN1, FPR2, CDC5L, AURKA, PGC, DCN, MAPK8IP1, MXD1, SIX3, CSRP3, TNFSF11, SIRT1, IRS1,
RTEL1, CASR, ESR1, ABCC1, BRAF, NMU, TSPAN13, PMCH, TCF12, FOXP4, MT2A, BBC3, PSMD12, EEF1D, CEP55, FZD9, GIT1, ITGA6, SKA1, HDAC6, EPHA7, AKR1C1, TICAM2, PAX7, SKP2,
IL15, LAMP3, NNT, ITGAV, BDNF, CASP6, EGF, MFAP1, PRLR, NOTCH2, BLACAT1, HMGCR, MUC4, RIPK1, ATF6, FHL2, CXCL6, BCL6, SPOCK1, PTPRU, VIP, FOXC1, FOSL1, FOXD1, CLOCK,
ADGRF1, NOVA1, MTA1, PFKFB2, GPR137, CRIP1, SIRT7, MEF2D, GLIPR1, CCR5, CDC34, CSPG4, PRDX2, KLK3, CYP2B6, DAP3, PAX4, BCL2A1, COL11A2, SND1, PTH1R, TRADD, TTR, H2AX, RECK,
KLF8, XRCC5, GAS1, PAX3, ZC3HAV1, SGSM3, ELK1, GLI3, DHFR, PSMD10, HMGN2, VEGFA, CCK, CHST2, NCOA5, SLC12A9, POT1, CDH4, CXCR4, MAP2K7, ACTG2, POMC, IL22, CASP3, ARPC1A,
ESRRA, CIP2A, JTB, FSD1L, DKK3, RPS9, FOLR2, ATRAID, DCAF13, PCK2, PHLDA1, CYP19A1, CDK6, IL17RA, CDK1, RAB23, FOXP3, DDX5, RAB8A, SOCS1, MAP3K7, CA9, RAB11B, TUG1, UBE2V1,
GHR, COIL, MET, ADM, MARCHF1, LAMTOR1, HLA-DRB1, BIRC6, MSC, REN, VTCN1, CLEC5A, KLF5, CSN3, SOX9, SASH1, EGR2, WIF1, GRAP2, IL2, NR3C1, SLC18A2, PRDX1, CDKN1C, ICMT,
ERBB2, CDK2, TMPRSS13, MMP1, H4C6, GGCT, CDK11A, LRP6, FANCM, ARHGAP24, CCDC80, CCN3, FOXK1, CXCR1, PON1, FFAR4, FOXC2, IRF8, SERPINB6, NEURL1, FBXW11, FTL, NOS2, IL10, H4C8,
SLCO6A1, ANPEP, KLF4, HAL, AR, GDE1, MT-ATP6, DDX10, WNT1, TRPV1, SYT1, RAB10, ARMC8, ATR, HOXC8, TMSB4X, CADM1, CCNA2, STAR, CAPRIN1, PRKCB, MDM2, BMP1, DPT, XBP1,
ITGA5, YY1, CCN1, CILP2, IGFBP7, USP17L27, ARID1A, ADAM17, TIAM1, CD81, CFLAR, VRK1, ABCG2, ULBP2, TNFRSF18, IPO8, KCNIP3, DMD, LYPD5, PIM1, FRS2, BRCA2, FSCN1, GLUL, NMUR1,
CDK4, SOX7, CD40, NCOA2, RAC1, ZHX2, GAB2, USP17L24, CDKN1B, ALCAM, ENG, CALML3, SLC25A3, RPAIN, TPP1, ERCC3, SYT7, MGLL, LDOC1, ADAM9, RABGEF1, TMEM119, EDN1, RPS6KA3, IL6R,
HSD11B1, ETV5, COL1A1, CDC25A, FZD1, NSD3, COL9A3, PLAAT3, HES4, LZTS1, FZD8, HMGB1, GORASP1, FGFRL1, H4C13, EFEMP2, IPO9, PDGFA, MAP2K3, DYRK1B, NOTCH3, SNAI2, TDP2, CAMK2N1, STING1,
BMP7, ZIC2, SMAD1, MAP3K5, TBC1D9, MSTO1, CTLA4, COPS3, FGFR2, NTRK1, FLOT2, MED31, TMED7, WNT7B, ADRB2, CNOT1, ABCB1, SSR1, MPO, ALPL, FOLR1, CXCL5, H4C11, PRKDC, TACC3,
H4C12, CD6, HDAC5, ALDOA, RCBTB1, EZR, EIF3B, MCTS1, BTF3, CD276, TBX18, CD47, ZNRF2, NRP2, PPRC1, CAV2, TNKS2, AREG, GH1, NR5A2, TTYH2, EIF2AK3, PKM, NUCLEOLIN, EIF4E,
SULT1A3, HSP90AA1, USP17L28, FAS, PTPA, TBL1XR1, ANKIB1, CXCR6, CTCF, EZH2, HES1, EPHB2, PPARGC1A, BUB3, LPAR1, DTYMK, LRRC17, GRM5, H4C3, RASAL1, ITGA3, MUL1, IL18R1, TFG, F2R,
CHPT1, MEN1, PLEKHO1, LPAR2, VAMP2, VWF, CXADR, RPL7A, RET, HSPB3, SPINK1, TNFAIP8, FOXM1, SEMA4C, CD163, TGIF2, ING5, ZFX, PTPRZ1, MELTF, PPP2R2A, CD99, EPS15, RETN, KIT,
SNCA, DDX3X, HELQ, TSHR, ABCA1, AXIN2, SENP1, SMUG1, CCL2, MID1, TOX4, MBTD1, SMAD7, SLC16A1, ALDH1A1, PEDS1-UBE2V1, THBS3, CAT, POLDIP2, CAMK2A, UTP3, SEMA3A, CREBBP, SHOX, MMP7,
NPY, NOB1, TNFRSF1A, KMT2A, CAP1, ARHGAP35, OLR1, TIPE2, GSTM3, DGKZ, FGD1, CCNB2, PSMD9, MICA, HMGA1, MME, ZC4H2, TACSTD2, VASH1, IGFBP1, PDXP, NCR2, CXCL10, UCN, TNC,
ATN1, KDM6B, RNH1, NGDN, IRX2, BCHE, CCNDBP1, HMGN5, URGCP, DEPTOR, CARM1, AMOT, ATG5, DAB2IP, SPZ1, CTBP1, HPGDS, HLA-A, SSX2, KYNU, CDK11B, VCP, FBXO39, EBI3, MFN1,
CA8, ATG14, PHLDA2, ICAM1, ZNF197, TCF3, DRAM1, JAK2, ARR3, ITGA2, TEAD1, ITCH, FLT1, APCDD1, AKT3, MTDH, IMPDH2, RABL6, USP17L2, MECP2, MSH2, XRCC3, SLC2A4, GREM1, PIEZO1,
CES2, SPP1, NES, BMP4, NKX2-2, BRMS1L, MCAM, CMTM8, DCTN6, DNMT1, EIF3A, GJA1, IL17A, EFNA1, BRD4, AQP3, NR2C2, SMAD3, CHEK1, PLAU, IGF2BP1, LHX2, CEBPA, XRCC1, CYGB,
SRC, SLIT2, LPL, SATB2, SPON1, MMUT, TNFSF13B, CIB1, SRA1, RFC1, UBAP2, PRKAB1, TUT1, CFL1, ABCC5, COMP, P2RY2, CRK, MTOR, RASSF5, CXCL12, PDCD1LG2, GLS, KMT2D, CX3CL1,
MAP3K9, WWOX, CHI3L1, PEDS1, HSP90B1, FOSB, FOSL2, SPG7, COTL1, RAB27B, CCNE1, IL16, SMCP, VNN2, HDAC1, LMLN, LARP4, ORAI1, TRIM2, WDR48, SREBF1, TAT, SOAT1, TGFB1I1, TWIST2,
FASLG, HLA-DQB1, P4HB, CFAP251, XPA, PLXDC1, WNT5B, DPEP1, BIRC3, DCLRE1C, S100B, CKAP4, H4C2, TNMD, FGFR1, WNT5A, RAP2C, EIF4A3, PTRH1, YBX1, TRIM13, USP7, EGLN3, NAT10, CSF3,
SLC16A4, KLRC4-KLRK1, RAB22A, SLC29A1, NPRL2, GDF10, TGFA, CLDN12, PRKCG, GCHFR, RAB13, IFI44L, ESPL1, GZMB, MAD2L1, MTAP, MOCOS, SCAI, MYL12B, MCAT, TBK1, AXL, COLGALT1, FGF13, BMP2,
TPPP2, PDGFRB, IFNA1, PSMC2, DCC, CDC20, PRKAA1, ITGAM, EGR1, MYL9, SYK, BARD1, MAPK12, KDM2B, SOCS6, HAS2, CDK14, ERCC4, SLC7A11, LMNA, MAP1LC3B, DHDDS, NRAS, DIRAS3, SHKBP1,
DAXX, BCL9, HOXB2, NAIF1, IL21, PTGES3, MTBP, CDC27, PIK3R3, LGALS3, CCN4, ATF3, MKI67, MAP2K4, SCARA5, MMP11, TNFRSF10B, JAK1, SF3B1, MTUS1, SDF4, RECQL, AADAC, REV3L, TSPAN31,
AQP1, BMI1, LAMA1, PIAS3, IRS4, FBP1, SQSTM1, CPQ, BPHL, NR0B2, NANS, CSNK1G2, MT-CO2, TPM1, UBE2I, CDC42, CDKN2A, SOX18, IFNG, DKC1, CD63, SRCIN1, MAFK, TBL1Y, RECQL4,
MYC, INPP4B, MTHFR, MAPK3, PRND, TIPE1, SGK3, CNTN2, H4C9, AGTR1, RNF19A, ERCC5, SULT1E1, MPST, STAT5A, MSX2, CCND1, H4C16, ANGPT2, TP53I3, MAPK8, RAMP2, MICB, AATF, FFAR1,
AHR, RBP2, ANXA6, CYC1, CXCL8, ANXA2, MPP1, FADD, KDM4D, ACTN4, PTEN, HPSE, SDC1, TRPM8, CTAG1A, OXA1L, PLCG2, COPS5, CD44, DCTN2, CNMD, PCBP4, EIF2AK2, PML, RDX,
SOCS3, MAP3K20, ERCC1, CXCL16, ANGPTL4, CUL4B, EFEMP1, NDUFA13, TRPS1, FSD1, USP22, PPIG, SEMA4D, KCNH1, TP63, CTNND1, DCAF1, PKD1, IL33, RAC2, RPS6KB1, RPA3, LIF, NOC2L, NT5C2,
DEK, KLF6, FGF2, HNRNPD, ABCC3, HLA-DRB4, ING2, LRRC4, S100A11, SLC3A2, CTTN, CTAG1B, RPL34, STMN1, USP17L26, NAA10, SLC1A1, TREM2, WT1, PECAM1, CDK19, CDC6, UCHL1, BRMS1, CKAP2,
TMEM45B, ZEB1, PDLIM5, ADAMTS3, TOPBP1, SMPD2, NDC80, MCL1, ERBB3, SCUBE3, KIF5B, RAB3D, SUZ12, NHERF1, CCL24, ALDH1B1, KISS1, ISG15, BGN, AXIN1, IL24, ACYP2, PTTG1IP, S100A6, FBXW7,
CSAG2, GAPDH, PTGER1, LATS1, MMP13, TBPL2, POU2F1, HTR2A, WASF3, KAT2B, ADIPOQ, CD86, ESR2, GLCCI1, ING4, GSK3B, RASSF4, PDCD4, CUL4A, CASP1, PRKN, PTN, KDM4C, CRY1, PRKAR1A,
WNK1, FADS1, MTX1, GSTM1, CSF2, UVRAG, MAPK1, SLC16A3, HDAC9, CHEK2, ROR2, PELP1, MDK, DDR1, ZC3H12A, HIC1, MYCN, SPHK1, HOXA5, TRIM37, CLDN2, UBC, CPXM2, LOC105375355, CSE1L,
UQCRC1, WNT2, TGFB2, HUWE1, TCF4, PRNP, PQBP1, PARG, PTPN7, AIRE, TNFRSF25, PLK1, FOLH1, VCAN, TPT1, BRD7, TBX5, NFIC, FOXN3, HMOX1, CD24, CASP9, FXYD6, CBX3, GSTT1,
E2F1, FGFR3, GFER, FOXO1, TRIM29, PLK2, MYO10, SP1, IRF2, BSG, HOXB1, APLNR, LILRB1, PDK1, PLAC8, GATA3, PF4, SDC2, ENDOG, CCND3, PRKAA2, ROCK2, CDH11, DPYSL5, RALGAPB,
PANX3, VIM, MYO18B, KCNQ1, STS, SRR, HGF, DDB1, USP9X, NSD2, IL18, POLA1, H4C1, PAWR, ANGPTL2, ADORA3, HMGN1, SP7, SRGAP2, F2RL3, ACTB, TBL1X, PNPLA2, EIF3C, TERF2,
VCAM1, KRT19, NMS, STK39, CDKN1A, EDNRA, BZW2, S1PR3, MAT2B, OXTR, ACTL6A, HAT1, FGF5, TRAF4, RELA, UBE2T, TRAT1, FERMT1, RAB31, RASSF1, FPGS, CRABP2, DKK1, TET1, IL11RA,
MIF, ZMYND11, PAX1, PAG1, SERPINF1, PFKFB3, ANXA3, COLGALT2, SENP2, USP39, TCF21, F3, MAPKAP1, GNAS, PTCH1, POU5F1, ILK, ROCK1, CAV1, COL1A2, PRSS55, KDM2A, SPARC, AGFG1, PRPF31,
GATA1, SOX6, IER3, ANXA5, ARG2, CD247, SOX2, TPR, CBX4, JUN, PLXNA1, NCOA3, PVR, FLT3LG, ASS1, MSI1, TGFBR1, SDC4, IGFBP3, KDM4B, DAPK1, HMGA2, ETS2, RSF1, S100A4,
BCL2L11, PRKCA, SLC20A2, L1CAM, DES, PARP1, PDZD2, BHLHE22, NRP1, TNKS, DDOST, LATS2, TNFRSF6B, PSMA6, HSF1, LTA, FOXR1, SEMA6D, PIK3CA, E2F2, DSPP, UBD, NR1H3, PGAP2, MCF2L,
ASRGL1, H2BC21, MMP9, NUDT21, CRADD, SFRP2, THBS1, P2RX7, POLG2, THOP1, ALX1, CD274, ORC2, WEE1, MAGEA4, ADAMTS1, LGALS1, HNF1A, ERCC2, POLR2C, TMIGD3, RARA, NR2F1, VEGFC, CUL1,
TET2, MGMT, ZW10, PDCD5, SIVA1, MDM4, SLCO1B1, TXNIP, ZNF395, GPR68, SPARCL1, DOCK4, BIRC5, MBD2, CDK5, CORO1A, CETN1, ABCG1, CD28, CRP, PLAUR, HACE1, DNM1L, MMP3, ATG7,
WNT6, SLPI, CDKN2B, CORO1C, SLC34A2, CEACAM6, FEN1, BTK, MMP14, LTBP2, WDR7, DDX46, WNT10B, P4HTM, ADAMTS4, PPM1D, STAT1, HSD11B2, CDKN2C, CDH6, HSPA4, TLR9, CYP27B1, LPAR5, GFRA1,
NR1H2, SATB1, CDH3, MACC1, TRAF6, PDPN, FOXP1, CTHRC1, CBR3, CDCA5, GSTP1, SSX2B, CREB1, CDCA8, IL12A, SALL4, APOD, RB1CC1, ZBTB7A, RPRM, LIMK2, PTTG1, KHSRP, RNASE3, RB1,
PDE4A, RAD21, XPR1, SPC24, YAP1, BNIP3, IRX1, PRL, PIGF, ATG4B, TMED7-TICAM2, KLRK1, MSMB, ALK, TFEB, PIK3CB, SORBS1, POSTN, IMP3, TNFRSF9, ADAMTS2, GPNMB, IGF2R, FASN, SACK1H,
COL9A2, COL9A1, BIRC2, H4C5, GADD45A, MIB1, SCN8A, TNFSF9, MYL2, MYL12A, NFKB1, IL17D, RTKN2, PLA2G4A, USP17L30, MYDGF, CCNB1, STK11, LIMA1, SPHK2, HK2, COL18A1, HSPB1, CASP8, NPPB,
TH, BECN1, SOX5, TLR4, ACLY, ABCC4, FBXW4, EIF3H, KIF26B, RANBP9, ECT2, GDF2, ACTR2, FOXL1, TINF2, LSAMP, PAQR3, TRIM14, MSH3, TIMM8A, CALCR, ATP6V1C2, STAG2, DIABLO, PLCL1,
PRRT2, CCNG1, WLS, CBLL2, ERG, RBPJ, FOXA1, YWHAE, FUT3, MMS19, USP17L25, CPNE1, GRM1, SNRNP25, APC2, BCL2L2, HOXA13, FUS, SLC1A3, PEA15, POTEF, PDGFB, CYLD, MALT1, BTG3,
GTF2H1, MELK, KAT5, ATF4, FOXP2, ABCB6, METTL3, SH3GL1, MAGT1, LRP1, DCAF11, LGR4, OBP2A, CD46, DPP4, RAD51, GHRH, GSN, CDH18, MFN2, PAEP, PTK2, SMAD4, HLA-DQA1, SOX4,
ALOX5, PTGS2, NT5C3A, CXCL14, TP53, HRAS, TUBA1B, CCL5, PRKG2, PHC3, MMRN1, PIGR, RAPH1, SIX1, MYD88, LOX, TIMP1, TIMP3, CCL27, RAF1, APRT, EPAS1, SERPINE2, NR1I3, FHIT,
SIRT6, EEF1E1, TAFAZZIN, ATF2, TRAF3, ANXA1, IFNA13, JUNB, ZNF410, CLIC4, NME1-NME2, ODC1, ZNRF3, MST1, FRZB, LNPEP, IGF1R, PRMT9, TRIM66, IKZF1, TAGLN, CD82, MNDA, PIK3CG, CD248,
TBX2, BCR, POLD4, TCEAL1, DSG3, FZD5, EYA2, H4C15, TOP3A, NUPR1, STIM1, CFHR1, TRIM59, JUND, HDAC2, NUF2, HELLS, UBE2O, HSPB2, UBXN2A, GABPA, RECQL5, CCL18, DLL1, IGF2,
HOXB7, PUM2, RENBP, NGFR, CRYAB, PGF, RASSF6, FOXF1, KRT20, RIPK3, IL1R1, ING1, STRAP, SMO, HIF1A, SCPEP1, GAL, NELL1, PGAM1, ACKR3, NFE2L2, BUD31, EDA, RUBCNL, MMP2,
VAMP8, FBLIM1, IL1A, AURKB, YWHAZ, CDK5R1, TACR1, SLC22A2, CBX2, TXN2, MAPK14, TRIM21, FERMT3, TAC1, TGFBI, G3BP1, DUSP1, CTNNB1, EMILIN1, ESD, WNT3A, ERP29, CCR2, EBF2, TERF2IP,
RHAG, FN1, SNAI1, CDKN3, E2F3, MS4A1, FLI1, CNN1, HEY1, CDH2, TNK2, SPOCD1, DCTN4, S100A12, SLC20A1, RFC2, DNAJC3, TNFRSF11B, S100A2, CTBP2, NKD1, CRY2, HDAC4, TP53INP1, ITGB2,
CTSL, CXCR3, MT-ND1, DPYD, MCM2, WRN, CD109, H4C14, STAT3, DNASE1L3, SFRP1, HNF4A, CDK8, KDR, RMC1, S100A9, APC, LDHA, ELAVL2, ZNRD2, IL11, MMP16, TGFBR3, PMP22, BMPR2,
PDGFRA, PIK3CD, CALR, NKD2, RLN2, NOS1, NSG1, KDM5B, TGFB1, LRP5, MXI1, PRMT6, TP73, LPAR3, GLI2, IFITM5, ATIC, IL1B, IL31RA, MNAT1, CDK9, SAA4, A2ML1, BMP6, ASXL1,
S100A1, ALB, MYOCD, CTSK, DHX9, SDHC, GNL3, FCN2, CLDN10, TNFRSF13C, PPARG, POU1F1, COL4A3, ATAD5, RUVBL1, FOS, KIF22, MED19, MAP3K8, PFN2, AHSA1, PLK4, RUNX1, SLBP, PCNA,
HLA-DOA, FZD7, DNMT3B, EPHA2, IAPP, ULK1, FBN1, VASP, SPAG8, PAFAH1B1, ASPSCR1, PDLIM7, PLG, IGFBP5, EDNRB, FBXO11, GRM4, FGR, GPI, KMT2C, ARL2, XRCC6, BMP3, NUP62, CYP3A4,
APAF1, CLSTN2, APEX1, RUNX2, MMP8, TERT, DAB2, LPA, HOXA9, KMT5A, EHD1, RAP1A

Set: Childhood Osteosarcoma
Link: https://www.disgenet.org/browser/0/1/0/C1332986
